GO term: behavioral response to ethanol
Species: Sus scrofa
Database: Gene Ontology annotations
Description: Any process that results in a change in the behavior of an organism as a result of an ethanol stimulus.
Identifier: GO:0048149
Synonyms: behavioural response to ethanol
Parent terms: is a adult behavior; part of response to ethanol
Aspect: biological process
Evidence codes: IBA biological aspect of ancestor; IEA electronic annotation

Genes annotated directly (2):
- CRHBP (corticotropin releasing hormone binding protein): involved in, IEA
- DBH (dopamine beta-hydroxylase): involved in, IBA
